Structure: larval RP2 motor neuron
Species: Drosophila melanogaster
Database: Alliance of Genome Resources curated wild-type expression
Description: Motor neuron that innervates a range of dorsal muscles via type Is boutons (Hoang and Chiba, 2001; Landgraf et al., 2003; Kim et al., 2009). It fasciculates with the intersegmental nerve, but unusually, innervates muscles in the same segment as its cell body (Landgraf et al., 1997, Landgraf et al., 2003). Its large soma is located at the extreme dorsal surface of the CNS above the junction of the anterior commissure and the longitudinal connective (Schmid et al., 1999). It expresses even-skipped (Manning et al., 2012). It is the first-born progeny of neuroblast NB4-2 and is found in thoracic and abdominal (A1-A9), but not gnathal, segments (Birkholz et al., 2013; Rickert et al., 2018).
Identifier: FBbt:00001453
Synonyms: larval dCE neuron; larval dorsal common exciter; larval MNISN-Is neuron; RP2 neuron
Parent terms: is a RP neuron; is a type Is motor neuron; is a NB4-2 lineage primary neuron; is a larval internal muscle motor neuron
Child terms with annotated genes: larval A1-7-innervating RP2 motor neuron (4)

Genes expressed here (32):
- orb2 (orb2): (embryonic stage 16, immunohistochemistry) PMID:21900268
- Ptp99A (Protein tyrosine phosphatase 99A): (embryonic stage 13, immunohistochemistry) PMID:1657401; (embryonic stage 12, immunohistochemistry) PMID:1657401; 4 more
- ringer (ringmaker): (embryonic stage 16, immunohistochemistry) PMID:27422099; (embryonic stage 14, immunohistochemistry) PMID:27422099; 1 more
- shakB (shaking B): (third instar larval stage, in situ reporter) PMID:23254148; (third instar larval stage, in situ reporter) PMID:21185939
- ftz (fushi tarazu): (embryonic stage 11, immunohistochemistry) PMID:2892267; (embryonic stage 12, immunohistochemistry) PMID:2892267; 3 more
- VGlut (Vesicular glutamate transporter): (larval stage, in situ reporter) PMID:25732830
- wit (wishful thinking): (embryonic stage 13, immunohistochemistry) PMID:11856529
- zfh1 (Zn finger homeodomain 1): (embryonic stage 14, immunohistochemistry) PMID:14973280; (embryonic stage 15, immunohistochemistry) PMID:14973280; 2 more
- DIP-alpha (Dpr-interacting protein alpha): (wandering third instar larval stage, in situ reporter) PMID:30714906; (early third instar larval stage, in situ reporter) PMID:30714906; 11 more
- dpr6 (defective proboscis extension response 6): (embryonic stage 17(iii), in situ reporter) PMID:30714906; (embryonic stage 17(i), in situ reporter) PMID:30714906; 11 more
- Alh (Alhambra): (embryonic stage 15, immunohistochemistry) PMID:11165485; (embryonic stage 14, immunohistochemistry) PMID:11165485; 2 more
- per (period): (embryonic stage 16, in situ reporter) PMID:20558325; (embryonic stage 17, in situ reporter) PMID:20558325
- eve (even skipped): (dorsal closure stage, in situ reporter) PMID:12885565; (embryonic stage 17(ii), in situ reporter) PMID:14507965; 67 more
- RapGAP1 (Rap GTPase activating protein 1): (third instar larval stage, in situ reporter) PMID:19602393
- nocte (no circadian temperature entrainment): (third instar larval stage, in situ reporter) PMID:36271407
- bchs (blue cheese): (embryonic stage, immunohistochemistry) PMID:19176804
- hkb (huckebein): (embryonic stage 17, in situ reporter) PMID:8734499
- futsch (futsch): (third instar larval stage, in situ reporter) PMID:19602393; (larval stage, in situ reporter) PMID:12969508; 1 more
- caps (capricious): (embryonic stage, RNA in situ) PMID:9641918; (embryonic stage, in situ reporter) PMID:9641918
- Adf1 (Adh transcription factor 1): (larval stage, in situ reporter) PMID:23864680
- jumu (jumeau): (embryonic stage 12, immunohistochemistry) PMID:10887088
- beat-Ia (beaten path Ia): (embryonic stage 15, RNA in situ) PMID:24560702
- grn (grain): (embryonic stage 14, immunohistochemistry) PMID:16540509; (embryonic stage 12, immunohistochemistry) PMID:16540509; 4 more
- Jra (Jun-related antigen): (larval stage, immunohistochemistry) PMID:12969508
- Toll-6 (Toll-6): (third instar larval stage, in situ reporter) PMID:19602393
- kay (kayak): (larval stage, immunohistochemistry) PMID:12969508
- Fas2 (Fasciclin 2): (embryonic stage, protein expression) PMID:11793359; (embryonic stage 15, RNA in situ) PMID:24560702; 1 more
- mid (midline): (embryonic stage 13, immunohistochemistry) PMID:19088087; (embryonic stage 14, immunohistochemistry) PMID:19088087; 2 more
- Lim1 (LIM homeobox 1): (embryonic stage 16, immunohistochemistry) PMID:10534618; (embryonic stage 15, immunohistochemistry) PMID:10534618
- unc-5 (unc-5): (embryonic stage 15, RNA in situ) PMID:24560702
- Mad (Mothers against dpp): (embryonic stage 17(i), immunohistochemistry) PMID:12672013; (embryonic stage 17(ii), immunohistochemistry) PMID:12672013; 5 more
- Nrg (Neuroglian): (embryonic stage 15, RNA in situ) PMID:24560702; (embryonic stage 16, immunohistochemistry) PMID:24560702

Further genes annotated to more specific terms (2):
- amn (amnesiac)
- exex (extra-extra)
